Organism: Xenopus tropicalis
Source: Gene Ontology annotations
Aspect: biological process
Evidence codes: IBA biological aspect of ancestor; IEA electronic annotation; ISS sequence or structural similarity

Genes annotated directly (5):
- coa3 (cytochrome c oxidase assembly factor 3): acts upstream of or within, IEA
- cox20 (cytochrome c oxidase assembly factor COX20): acts upstream of or within, IEA
- pet100 (PET100 homolog): acts upstream of or within, IEA | involved in, IBA
- smim20 (small integral membrane protein 20): acts upstream of or within, IEA | involved in, IBA
- surf1 (SURF1, cytochrome c oxidase assembly factor): acts upstream of or within, ISS | involved in, IBA

Genes annotated directly: involved in, IBA (7):
coa1, coa5, cox16, cox17, cox18, cox19, sco1

GO term: mitochondrial respiratory chain complex IV assembly
The aggregation, arrangement and bonding together of a set of components to form respiratory chain complex IV (also known as cytochrome c oxidase) in the mitochondrial inner membrane.
Identifier: GO:0033617
Synonyms: mitochondrial cytochrome c oxidase assembly; mitochondrial cytochrome c oxidase complex assembly
Parent terms: is a respiratory chain complex IV assembly; is a mitochondrial respiratory chain complex assembly
